SYT14 (Homo sapiens): relations recorded in curated interaction databases

SYT14 interacts with DDX39A (BioGRID) [PMID 32393512]; SYT16 (BioGRID/HPRD) [PMID 12801916]; USP7 (IntAct/BioGRID) [PMID 35044719].